microRNA set: GO0004706 jun kinase kinase kinase activity
Species: Homo sapiens
Database: miEAA, miRWalk GO mature

microRNAs (13):
hsa-let-7a-5p hsa-let-7g-5p hsa-miR-125a-5p hsa-miR-155-5p hsa-miR-17-5p hsa-miR-181b-5p hsa-miR-192-5p hsa-miR-199a-5p hsa-miR-21-5p hsa-miR-339-5p hsa-miR-34a-5p hsa-miR-423-3p hsa-miR-484
